# ZNF512B (zinc finger protein 512B)

Organism: Homo sapiens
Source: ChEA3 tissue library, endocrine glands
Content: genes co-expressed with the factor in samples of this tissue

Co-expressed genes (300):
HNRNPA2B1, PRR12, SRRM2, DDX42, ILF3, WDR6, HNRNPA3, EXOC7, U2AF2, PBX2, PRRC2A, GLYR1, SNRNP70, TBCD, ZMIZ2, SF1, MINK1, GSDMD, HDAC7, HNRNPD, AKT1, SLTM, AC255361.1, BOP1, AGAP3,
UBP1, ATN1, CIC, CPSF1, SH2B1, GORASP1, INPPL1, ZDHHC8, ANKRD11, HNRNPA1, INO80E, UNK, UBTF, SGSM2, RUSF1, HIRIP3, TEX261, DCAF8, RING1, SNPH, MBD6, TATDN2, RAB11FIP3, VARS2, TEKTIP1,
BRSK2, PHF2, SAFB, RNPEP, PI4KB, GTPBP6, PJVK, GGT7, FCF1P2, RFXAP, AC005077.14, CPSF7, RECQL5, SUPT5H, TAF15, ACIN1, SH3GLB2, TRIM26, SEPTIN8, HNRNPA0, GANAB, RXRB, STK25, RP4-669P10.19, ZC3H7B,
OGFR, TAOK2, ZBTB4, GPR107, KCTD10, TSPOAP1, NPIPA1, MYO1C, MAPKAP1, SLC12A4, ARVCF, PTMA, CCHCR1, ATP13A1, CDK11B, VANGL2, BAHCC1, SLC38A10, LAMA5, CSNK1D, SYNCRIP, UPF3A, PXN, TMEM259, SCRIB,
HNRNPH3, STAT6, NFE2L1, SEPTIN2, FHIP2B, ANAPC2, PPP6R1, SNRNP200, WDR88, RAI1, DVL3, DYNC2I2, RSAD1, IFT140, CDK5RAP3, HGH1, RBPMS, NCSTN, ANXA9, ZNF768, DNAJC11, MTA1, EPS8L2, PRR14, CSNK1G2,
KCTD15, LARP1, MSTO2P, ENG, ENGASE, NUCLEOLIN, CABIN1, PROSER1, SPATA20, PHC1P1, RP13-608F4.5, TLE5, ZDHHC6, RGS14, NSMF, SRRT, TAF1C, C21orf140, FLII, VPS16, PLXNB2, SETD1B, CPLANE2, PICK1, RHPN1,
ZNF692, CIZ1, LZTR1, SSH3, NCOR2, ANO7L1, ABCA2, PATZ1, CSRP1, RAB11B, ZNF575, DCST2, MAPK11, ARHGAP33, PRKXP1, ZNF384, RP5-966M1.6, SMARCD1, FAAH, RP11-109N23.6, MEF2D, SDF4, FUS, CCDC74B, NDST1,
ARHGAP39, INTS1, USF2, REXO4, PIP4K2B, MDC1, TNRC18, TOM1L2, GBA2, SLC16A8, PPARD, SEPHS1, ADAR, USP20, SART1, LENG8, MCIDAS, DHX9, CIMIP2C, PLVAP, EIF3C, AFAP1L2, CDC16, RP11-177C12.1, DUS1L,
APP, IQCE, MAGOH2P, SPIN1, AKAP17A, ANKS6, FAM120A, POGZ, CLPTM1L, ZC3H4, PPP1R12C, ZNF598, PRPF40B, MATCAP1, PAFAH1B1, BCAR1, PYGO2, TAF6L, KIFC3, MLLT6, RP11-163E9.2, SMC1A, DNAJB11, MEN1, ODAD4,
CNOT12, EPCAM, PARP10, VAV2, NOXA1, TGOLN2, ACOX2, PIP5K1C, HNRNPM, DNAJB2, TSC2, CTBP1, PIGQ, CAMSAP3, TOP1MT, FHOD1, CCNO, PPP6R2, OSBPL7, FBRS, YWHAE, ZNF513, CDC42BPB, GOPC, ATXN7L3,
TM9SF2, HSD17B4, FGF17, MXD4, SMG7, PDCD6IP, RABL6, CYTH2, SUN1, PNN, DHX16, GIT1, PSMD3, ZNF204P, TDRP, TP53I11, MSL1, ADGRL1, AP2B1, PTPN21, C2CD5, HDGF, CUEDC1, LIMK2, PEX5,
APH1A, HTATSF1, LRCH4, CTBP2, SLC41A1, KCNC3, DTX3, SACK1H, TBC1D9B, TRAM1L1, ZNF784, PFKL, RXRA, ZMYND11, ARHGAP27, CNDP2, CHD3, CCDC9B, PAIP1, AGPAT1, MMP15, PCBP4, FBF1, TMCO4, CTSZ
